GO term: Las1 complex
Species: Danio rerio
Database: Gene Ontology annotations
Description: A four subunit complex, that comprises all the necessary RNA processing enzymes (endonuclease, polynucleotide kinase, and exonuclease) to mediate 'cistronic rRNA transcript ITS2 (internal transcribed spacer) cleavage' (GO:0000448).
Identifier: GO:0090730
Parent terms: is a endoribonuclease complex; is a protein kinase complex; is a exoribonuclease complex; part of cytosol
Aspect: cellular component
Evidence codes: IEA electronic annotation

Genes annotated directly (1):
- las1l (LAS1 like ribosome biogenesis factor): part of, IEA
